Organism: Mus musculus
Source: miEAA, GO Annotations indirect mature

microRNAs (17):
- mmu-miR-1195
- mmu-miR-1199-5p
- mmu-miR-136-5p
- mmu-miR-139-5p
- mmu-miR-140-5p
- mmu-miR-3082-5p
- mmu-miR-3089-5p
- mmu-miR-340-5p
- mmu-miR-3473c
- mmu-miR-363-5p
- mmu-miR-5135
- mmu-miR-665-3p
- mmu-miR-759
- mmu-miR-804
- mmu-miR-876-5p
- mmu-miR-883a-3p
- mmu-miR-883b-3p

microRNA set: positive regulation of lysosome organization (GO:1905673)
